establishment of protein localization
Rattus norvegicus, Gene Ontology annotations

The directed movement of a protein to a specific location.

Identifier: GO:0045184
Synonyms: establishment of protein localisation; protein positioning; protein recruitment
Parent terms: is a establishment of localization
Child terms with annotated genes: protein targeting (178); protein transport (790); establishment of protein localization to extracellular region (133); establishment of protein localization to juxtaparanode region of axon (1); establishment of protein localization to organelle (299); establishment of protein localization to membrane (213)
Aspect: biological process
Further genes annotated only to more specific terms: 938
Evidence codes: IBA biological aspect of ancestor; IDA direct assay; IEA electronic annotation; IMP mutant phenotype; ISO sequence orthology; ISS sequence or structural similarity; TAS traceable author statement

Genes annotated directly (10):
- Nlgn1 (neuroligin 1): involved in, ISS; ISO
- Gria2 (glutamate ionotropic receptor AMPA type subunit 2): involved in, IMP PMID:11348590
- Whrn (whirlin): acts upstream of or within, ISS; ISO
- Prkca (protein kinase C, alpha): involved in, TAS PMID:15269270
- Nos1 (nitric oxide synthase 1): involved in, IDA PMID:11590170
- Dlg4 (discs large MAGUK scaffold protein 4): involved in, ISS; ISO
- Gphn (gephyrin): involved in, IMP PMID:19914352
- Cep55 (centrosomal protein 55): involved in, IBA; IEA; ISO
- Ush2a (usherin): acts upstream of or within, ISS; ISO
- Wdpcp (WD repeat containing planar cell polarity effector): acts upstream of or within, ISO | involved in, IBA

Genes annotated directly: involved in, IEA (9):
- Pick1 (protein interacting with PRKCA 1)
- Myh1 (myosin heavy chain 1)
- Kif13a (kinesin family member 13A)
- Ap4e1 (adaptor related protein complex 4 subunit epsilon 1)
- Frmpd1 (FERM and PDZ domain containing 1)
- Pml (PML nuclear body scaffold)
- Ift122 (intraflagellar transport 122)
- Kif13b (kinesin family member 13B)
- Myo6 (myosin VI)

Genes annotated directly: acts upstream of or within, ISO (22):
Elfn2 Smyd3 Zdhhc15 Atg9b Kif14 Cdcp1 Carmil2 Adgrv1 Plk1 Dzip1 Uty Ccdc85c Cgnl1 Drc2 Ikzf1 Slc1a1 Elfn1 Rap2a Trex1 Pdzd7 Akap4 Armh3

Genes annotated directly: involved in, ISO (13):
Cenpe, Chmp1b, Mcc, Ube2m, Itga8, Nrxn1, Adam11, Prickle1, Chmp2a, Hinfp, Ank3, Ripor2, Npnt

Genes annotated directly: involved in, IEA; ISO (9):
- Akap3 (A-kinase anchoring protein 3)
- Coro1c (coronin 1C)
- Flna (filamin A)
- Ist1 (IST1 factor associated with ESCRT-III)
- Mdm2 (MDM2 proto-oncogene)
- Phldb2 (pleckstrin homology-like domain, family B, member 2)
- Plekha1 (pleckstrin homology domain containing A1)
- Rcc2 (regulator of chromosome condensation 2)
- Rdx (radixin)
